Gene list: mir488
Organism: Homo sapiens
Source: Harmonizome dataset GeneRIF Biological Term Annotations
Set type: biological term
Association: gene-biological term associations from literature-supported statements describing functions of genes
Measurement: association by literature curation
microRNA 488. microRNAs (miRNAs) are short (20-24 nt) non-coding RNAs that are involved in post-transcriptional regulation of gene expression in multicellular organisms by affecting both the stability and translation of mRNAs. miRNAs are transcribed by RNA polymerase II as part of capped and polyadenylated primary transcripts (pri-miRNAs) that can be either protein-coding or non-coding. The primary transcript is cleaved by the Drosha ribonuclease III enzyme to produce an approximately 70-nt stem-loop precursor miRNA (pre-miRNA), which is further cleaved by the cytoplasmic Dicer ribonuclease to generate the mature miRNA and antisense miRNA star (miRNA*) products. The mature miRNA is incorporated into a RNA-induced silencing complex (RISC), which recognizes target mRNAs through imperfect base pairing with the miRNA and most commonly results in translational inhibition or destabilization of the target mRNA. The RefSeq represents the predicted microRNA stem-loop. [provided by RefSeq, Sep 2009] (NCBI Entrez Gene Database, 574441)

Genes (3):
MIR138-2, MIR148A, MIR488
